autosomal dominant intellectual developmental disorder 23
Danio rerio, Alliance of Genome Resources disease annotations

An autosomal dominant intellectual developmental disorder that has material basis in an autosomal dominant mutation of the SETD5 gene on chromosome 3p25.3.

Identifier: DOID:0070053
Synonyms: autosomal dominant mental retardation 23; autosomal dominant non-syndromic intellectual disability 23; CORNELIA DE LANGE-LIKE SYNDROME; INTELLECTUAL DISABILITY-FACIAL DYSMORPHISM SYNDROME DUE TO SETD5 HAPLOINSUFFICIENCY; MRD23
Parent terms: is a autosomal dominant intellectual developmental disorder
Evidence codes: IEA electronic annotation

Associated genes (1):
- setd5 (SET domain containing 5): implicated via orthology, IEA based on SETD5 (Hsa)
